GCT SOFT TISSUE
Homo sapiens, Enrichr library Cancer Cell Line Encyclopedia

Set type: genes highly expressed in a cancer cell line relative to other lines
Resource: https://portals.broadinstitute.org/ccle/home

Genes (73):
- LOC283392
- GLIS3-AS1 (GLIS3 antisense RNA 1)
- GLB1L (galactosidase beta 1 like)
- MAGEA11 (MAGE family member A11)
- NT5C1B (5'-nucleotidase, cytosolic IB)
- HTR7 (5-hydroxytryptamine receptor 7)
- TIE1 (tyrosine kinase with immunoglobulin like and EGF like domains 1)
- PDE10A (phosphodiesterase 10A)
- PGF (placental growth factor)
- TMPRSS15 (transmembrane serine protease 15)
- NTM (neurotrimin)
- PTPRN2 (protein tyrosine phosphatase receptor type N2)
- GPANK1 (G-patch domain and ankyrin repeats 1)
- KRTAP4-7 (keratin associated protein 4-7)
- KCNJ15 (potassium inwardly rectifying channel subfamily J member 15)
- ZFP57 (ZFP57 zinc finger protein)
- LOC100506247
- USP26 (ubiquitin specific peptidase 26)
- NAA11 (N-alpha-acetyltransferase 11, NatA catalytic subunit)
- LOC283050
- LOC283867
- LOC152225
- FAM9C (family with sequence similarity 9 member C)
- RAD21L1 (RAD21 cohesin complex component like 1)
- DNAH11 (dynein axonemal heavy chain 11)
- MRGPRX3 (MAS related GPR family member X3)
- LOC100130938
- LINC00317 (long independently transcribed non-coding RNA 317)
- MAGEC1 (MAGE family member C1)
- MAGEB2 (MAGE family member B2)
- PFDN6 (prefoldin subunit 6)
- ECSCR (endothelial cell surface expressed chemotaxis and apoptosis regulator)
- ADTRP (androgen dependent TFPI regulating protein)
- ANGPT2 (angiopoietin 2)
- CTAG2 (cancer/testis antigen 2)
- CSF2 (colony stimulating factor 2)
- TNIP3 (TNFAIP3 interacting protein 3)
- LOC100505622
- TTC29 (tetratricopeptide repeat domain 29)
- C6orf58 (chromosome 6 open reading frame 58)
- PLAC8L1 (PLAC8 like 1)
- CXCL5 (C-X-C motif chemokine ligand 5)
- LOC100507039
- LINC02915 (long independently transcribed non-coding RNA 2915)
- LOC541472
- ADGRL4 (adhesion G protein-coupled receptor L4)
- CLDN14 (claudin 14)
- LOC339975 (uncharacterized LOC339975)
- REDIC1 (regulator of DNA class I crossover intermediates 1)
- IL1A (interleukin 1 alpha)
- CSF3 (colony stimulating factor 3)
- IL1B (interleukin 1 beta)
- COLEC10 (collectin subfamily member 10)
- CDH18 (cadherin 18)
- LINC00189 (long independently transcribed non-coding RNA 189)
- LOC441601
- PAX3 (paired box 3)
- AJAP1 (adherens junctions associated protein 1)
- GPR4 (G protein-coupled receptor 4)
- LOC100505592
- ESM1 (endothelial cell specific molecule 1)
- SERPINB8 (serpin family B member 8)
- KRTAP4-9 (keratin associated protein 4-9)
- TMEM204 (transmembrane protein 204)
- KCTD4 (potassium channel tetramerization domain containing 4)
- COX7B2 (cytochrome c oxidase subunit 7B2)
- MMP3 (matrix metallopeptidase 3)
- TFDP3 (transcription factor Dp family member 3)
- SPANXA2-OT1 (SPANXA2 overlapping transcript 1)
- MAGEC2 (MAGE family member C2)
- HARS1 (histidyl-tRNA synthetase 1)
- TMEM132D (transmembrane protein 132D)
- RNF17 (ring finger protein 17)
